Cell type: Naive B cell, Peripheral blood
Species: Homo sapiens
Database: CellMarker 2.0
Cell Ontology: CL:0000788
Papers: Derailed B cell homeostasis in patients with mixed connective tissue disease. Human immunology 2013 (PMID 23608739) | Variations of B cell subpopulations in peripheral blood of healthy Mexican population according to age: Relevance for diagnosis of primary immunodeficiencies. Allergologia et immunopathologia 2016 (PMID 27780620) | B cell profiling in malaria reveals expansion and remodelling of CD11c+ B cell subsets. JCI insight 2019 (PMID 30939125) | CD4 + CD25 + LAG3 + T Cells With a Feature of Th17 Cells Associated With Systemic Lupus Erythematosus Disease Activity. Frontiers in immunology 2019 (PMID 31354747) | Flow Cytometric-Based Analysis of Defects in Lymphocyte Differentiation and Function Due to Inborn Errors of Immunity. Frontiers in immunology 2019 (PMID 31552044) | Defective glycosylation and multisystem abnormalities characterize the primary immunodeficiency XMEN disease. The Journal of clinical investigation 2019 (PMID 31714901) | Sexual-dimorphism in human immune system aging. Nature communications 2020 (PMID 32029736) | Single-cell landscape of immunological responses in patients with COVID-19. Nature immunology 2020 (PMID 32788748)
Tissue: Peripheral blood
Condition: normal

Marker genes (16):
- PAX5 (paired box 5): experiment (PMID 32029736)
- CD79A (CD79a molecule): experiment (PMID 32029736, 33363531)
- CD19 (CD19 molecule): experiment (PMID 23608739, 27780620, 31354747, 34594342)
- IGHD (immunoglobulin heavy constant delta): experiment (PMID 32788748, 34895340, 35172892)
- IGHM (immunoglobulin heavy constant mu): experiment (PMID 34895340)
- TCL1A (TCL1 family AKT coactivator A): experiment (PMID 33363531, 33936072)
- BCL7A (BAF chromatin remodeling complex subunit BCL7A): experiment (PMID 32029736)
- FCER2 (Fc epsilon receptor II): experiment (PMID 35172892)
- ITGAX (integrin subunit alpha X): experiment (PMID 30939125)
- MS4A1 (membrane spanning 4-domains A1): reported as CD20; experiment (PMID 31552044, 31714901, 32788748, 34594342)
- FCRL5 (Fc receptor like 5): experiment (PMID 30939125)
- IL4R (interleukin 4 receptor): experiment (PMID 34385315, 34895340)
- CD40LG (CD40 ligand): experiment (PMID 31552044)
- CD27 (CD27 molecule): experiment (PMID 23608739, 27780620)
- IgD: experiment (PMID 23608739, 27780620, 31354747, 31552044, 34594342, 34621271)
- CD38 (CD38 molecule): experiment (PMID 23608739)
